# Memantine

Organism: Homo sapiens
Source: Harmonizome dataset HMDB Metabolites of Enzymes
Set type: metabolite
Association: protein-metabolite associations by manual literature curation
Measurement: association by literature curation

Genes (8):
- HTR3A (5-hydroxytryptamine receptor 3A)
- GRIN2A (glutamate ionotropic receptor NMDA type subunit 2A)
- CYP2B6 (cytochrome P450 family 2 subfamily B member 6)
- SLC22A2 (solute carrier family 22 member 2)
- CYP2C19 (cytochrome P450 family 2 subfamily C member 19)
- GRIN2B (glutamate ionotropic receptor NMDA type subunit 2B)
- CYP2A6 (cytochrome P450 family 2 subfamily A member 6)
- GRIN3A (glutamate ionotropic receptor NMDA type subunit 3A)

Link: http://www.hmdb.ca/metabolites/HMDB15177
